# ascites

Organism: Mus musculus (genes given as human orthologs)
Source: Harmonizome dataset MPO Gene-Phenotype Associations
Set type: phenotype
Association: gene-phenotype associations from phenotyping studies of knockout mice
Measurement: association by various assays depending on phenotype

Accumulation of fluid in the peritoneal cavity. (Human Phenotype Ontology, HP_0001541)

Genes (22):
CD2AP, ESR2, HEG1, ZEB1, PIK3CA, SYK, FOXN1, VEGFC, PLCG2, CLEC1B, IVNS1ABP, HRAS, BHLHA15, ANGPTL4, DNM1L, PLVAP, FLT4, SOX18, ANGPT2, NRAS, PIK3R1, HCST

Link: http://www.informatics.jax.org/searches/Phat.cgi?id=MP:0005324
